Gene list: 18381423-Table1
Species: Homo sapiens
Database: Harmonizome dataset GeneSigDB Published Gene Signatures
Study: PMID:18381423
Link: http://genesigdb.org/genesigdb/signaturedetail.jsp?signatureId=18381423-Table1
Set type: PubMedID
Association: gene-PubMedID associations by PubMedID of publication reporting gene signature
Measurement: association by data aggregation

Genes (40):
ADRB3, BCL11B, BHLHE22, CALCA, CALCB, CITED2, COL11A1, CSPG5, CYP26B1, DKK2, EGR2, EZH2, ID2, IGF1, ITM2A, JAK1, LINGO1, LRRC4C, MAPT, MMP1, MSX1, NELL2, NGFR, NKX2-2, NLGN4X,
NPTX2, NPY1R, NRCAM, NTNG1, NTRK1, OLFML3, PCSK2, RNF141, SOX2, STEAP2, SYNPR, TMEM37, TNC, UPP1, ZDHHC21
